Disease: congenital stromal corneal dystrophy
Species: Rattus norvegicus
Database: Rat Genome Database disease ontology annotations
Description: A stromal dystrophy that is characterized by the presence of bilateral corneal opacities that can be seen at or shortly after birth.
Identifier: DOID:0060445
Synonyms: congenital hereditary stromal dystrophy; congenital hereditary stromal dystrophy of the cornea; congenital stromal dystrophy of the cornea; CSCD; DCN-RELATED CONDITION; decorin-associated congenital stromal corneal dystrophy
Parent terms: is a stromal dystrophy; is a physical disorder
Evidence codes: ISO sequence orthology; ISS sequence or structural similarity

Genes annotated directly (1):
- Dcn (decorin): ISO from CTD; ISO from OMIM; ISO from ClinVar PMID:25741868; 1 more
